Organism: Homo sapiens
Source: Enrichr library Virus-Host PPI P-HIPSTer 2020
Set type: human proteins that interact, or are predicted to interact, with a virus or viral protein
Resource: http://phipster.org/

Genes (40):
- UBC (ubiquitin C)
- ELAVL1 (ELAV like RNA binding protein 1)
- SRSF5 (serine and arginine rich splicing factor 5)
- ATM (ATM serine/threonine kinase)
- ARHGEF4 (Rho guanine nucleotide exchange factor 4)
- HSPA4 (heat shock protein family A (Hsp70) member 4)
- PSMD1 (proteasome 26S subunit, non-ATPase 1)
- EGFR (epidermal growth factor receptor)
- B2M (beta-2-microglobulin)
- HSPA5 (heat shock protein family A (Hsp70) member 5)
- UBD (ubiquitin like modifier D)
- CTNNB1 (catenin beta 1)
- SRC (SRC proto-oncogene, non-receptor tyrosine kinase)
- CDK2 (cyclin dependent kinase 2)
- TRIB3 (tribbles pseudokinase 3)
- TRIM28 (tripartite motif containing 28)
- RAD23B (RAD23 nucleotide excision repair protein B)
- PTBP1 (polypyrimidine tract binding protein 1)
- STAT3 (signal transducer and activator of transcription 3)
- CD8A (CD8 subunit alpha)
- GRB2 (growth factor receptor bound protein 2)
- FN1 (fibronectin 1)
- CUL3 (cullin 3)
- BRDT (bromodomain testis associated)
- BRCA1 (BRCA1 DNA repair associated)
- VARS1 (valyl-tRNA synthetase 1)
- LRRK2 (leucine rich repeat kinase 2)
- CSNK2A1 (casein kinase 2 alpha 1)
- HSP90AA1 (heat shock protein 90 alpha family class A member 1)
- HSPA8 (heat shock protein family A (Hsp70) member 8)
- BAG3 (BAG cochaperone 3)
- RPL24 (ribosomal protein L24)
- ESR1 (estrogen receptor 1)
- STAT1 (signal transducer and activator of transcription 1)
- PFAS (phosphoribosylformylglycinamidine synthase)
- SUPT5H (SPT5 homolog, DSIF elongation factor subunit)
- APP (amyloid beta precursor protein)
- GSK3B (glycogen synthase kinase 3 beta)
- VCAM1 (vascular cell adhesion molecule 1)
- MSN (moesin)

Gene list: Human papillomavirus type 6 E2 (gene: E2)
